Organism: Homo sapiens
Source: DisGeNET, curated associations
Class: Disease or Syndrome

Associated genes (4):
- CALCA (calcitonin related polypeptide alpha): score 0.30; CTD; 1 papers
- RARA (retinoic acid receptor alpha): score 0.30; CTD; 1 papers
- RARB (retinoic acid receptor beta): score 0.30; CTD; 1 papers
- RXRA (retinoid X receptor alpha): score 0.30; CTD; 1 papers

Disease: Lesion of Sciatic Nerve
UMLS: C0154748
